4 iron, 4 sulfur cluster binding (GO:0051539)
Drosophila melanogaster, FlyEnrichr library GO Molecular Function 2018

Set type: genes annotated to a Gene Ontology molecular function

Genes (11):
- CG32500 (uncharacterized protein)
- ND-75 (NADH dehydrogenase (ubiquinone) 75 kDa subunit)
- IscU (Iron-sulfur cluster assembly enzyme)
- CG6345 (uncharacterized protein)
- SdhB (Succinate dehydrogenase, subunit B (iron-sulfur))
- mAcon1 (Mitochondrial aconitase 1)
- mAcon2 (Mitochondrial aconitase 2)
- Etf-QO (Electron transfer flavoprotein-ubiquinone oxidoreductase)
- CG13623 (uncharacterized protein)
- Nubpl (NUBP iron-sulfur cluster assembly factor, mitochondrial)
- CG17683 (uncharacterized protein)
